GO term: positive regulation of smooth muscle cell proliferation
Species: Xenopus tropicalis
Database: Gene Ontology annotations
Description: Any process that activates or increases the rate or extent of smooth muscle cell proliferation.
Identifier: GO:0048661
Synonyms: positive regulation of SMC proliferation; up regulation of smooth muscle cell proliferation; up-regulation of smooth muscle cell proliferation; upregulation of smooth muscle cell proliferation
Parent terms: is a positive regulation of cell population proliferation; is a regulation of smooth muscle cell proliferation
Regulates: positively regulates smooth muscle cell proliferation
Aspect: biological process
Evidence codes: ISS sequence or structural similarity

Genes annotated directly (1):
- id2 (inhibitor of DNA binding 2): acts upstream of or within, ISS
